Organism: Drosophila melanogaster
Source: Gene Ontology annotations
Aspect: biological process
Evidence codes: IBA biological aspect of ancestor; ISS sequence or structural similarity

Genes annotated directly (1):
- chico (chico): involved in, ISS; IBA

GO term: insulin-like growth factor receptor signaling pathway
The series of molecular signals initiated by a ligand binding to an insulin-like growth factor receptor on the surface of a target cell, and ending with the regulation of a downstream cellular process, e.g. transcription.
Identifier: GO:0048009
Synonyms: IGF receptor signaling pathway; IGF receptor signalling pathway
Parent terms: is a cell surface receptor protein tyrosine kinase signaling pathway
